Organism: Homo sapiens
Source: miEAA, miRWalk GO mature

microRNAs (26):
- hsa-miR-744-5p
- hsa-miR-125a-5p
- hsa-let-7b-5p
- hsa-miR-17-5p
- hsa-miR-124-3p
- hsa-miR-320a-3p
- hsa-miR-100-5p
- hsa-miR-26b-5p
- hsa-let-7c-5p
- hsa-miR-16-5p
- hsa-miR-128-3p
- hsa-miR-143-3p
- hsa-miR-132-3p
- hsa-miR-181a-5p
- hsa-miR-99a-5p
- hsa-miR-24-3p
- hsa-miR-296-3p
- hsa-miR-137-3p
- hsa-miR-101-3p
- hsa-miR-3934-5p
- hsa-miR-652-3p
- hsa-miR-1908-5p
- hsa-miR-9-5p
- hsa-miR-106b-5p
- hsa-miR-335-5p
- hsa-let-7a-5p

microRNA set: GO0071636 positive regulation of transforming growth factor beta production
